Phenotype: Talipes
Species: Homo sapiens
Database: Human Phenotype Ontology gene annotations
Description: A deformity of foot and ankle that has different subtypes that are talipes equinovarus, talipes equinovalgus, talipes calcaneovarus and talipes calcaneovalgus.
Identifier: HP:0001883
Parent terms: is a Positional foot deformity
Child terms with annotated genes: Talipes equinovarus (426); Talipes equinovalgus (14); Talipes calcaneovalgus (17); Talipes calcaneovarus (6)
Further genes annotated only to more specific terms: 399

Genes with this phenotype in their diseases (101):
- AMMECR1 (AMMECR nuclear protein 1): midface hypoplasia, hearing impairment, elliptocytosis, and nephrocalcinosis (OMIM:300990, 1/2)
- ARHGAP31 (Rho GTPase activating protein 31): Adams-Oliver syndrome (ORPHA:974, frequent)
- ATR (ATR checkpoint kinase): Seckel syndrome 1 (OMIM:210600)
- B9D1 (B9 domain containing 1): Meckel syndrome (ORPHA:564, frequent)
- B9D2 (B9 domain containing 2): Meckel syndrome (ORPHA:564, frequent)
- BRD4 (bromodomain containing 4): Cornelia de Lange syndrome (ORPHA:199, occasional)
- CACNA1B (calcium voltage-gated channel subunit alpha1 B): neurodevelopmental disorder with seizures and nonepileptic hyperkinetic movements (OMIM:618497, 1/6)
- CC2D2A (coiled-coil and C2 domain containing 2A): Meckel syndrome (ORPHA:564, frequent)
- CD96 (CD96 molecule): C syndrome (ORPHA:1308, frequent)
- CEP290 (centrosomal protein 290): Meckel syndrome (ORPHA:564, frequent)
- CHD7 (chromodomain helicase DNA binding protein 7): CHARGE syndrome (ORPHA:138, occasional)
- COL1A1 (collagen type I alpha 1 chain): Arthrochalasia Ehlers-Danlos syndrome (ORPHA:1899, frequent)
- COL1A2 (collagen type I alpha 2 chain): Arthrochalasia Ehlers-Danlos syndrome (ORPHA:1899, frequent)
- COL2A1 (collagen type II alpha 1 chain): Spondyloperipheral dysplasia-short ulna syndrome (ORPHA:1856, occasional)
- CSPP1 (centrosome and spindle pole associated protein 1): Meckel syndrome (ORPHA:564, frequent)
- DAGLA (diacylglycerol lipase alpha): benign paroxysmal tonic upgaze of childhood with ataxia (OMIM:168885, 1/1)
- DGCR2 (DiGeorge syndrome critical region gene 2): velocardiofacial syndrome (OMIM:192430, 4/38)
- DGCR6 (DiGeorge syndrome critical region gene 6): velocardiofacial syndrome (OMIM:192430, 4/38)
- DGCR8 (DGCR8 microprocessor complex subunit): velocardiofacial syndrome (OMIM:192430, 4/38)
- DHCR24 (24-dehydrocholesterol reductase): desmosterolosis (OMIM:602398, 4/6); Desmosterolosis (ORPHA:35107, occasional)
- DLL4 (delta like canonical Notch ligand 4): Adams-Oliver syndrome (ORPHA:974, frequent)
- DMPK (DM1 protein kinase): Congenital-onset Steinert myotonic dystrophy (ORPHA:589821, frequent)
- DOCK6 (dedicator of cytokinesis 6): Adams-Oliver syndrome (ORPHA:974, frequent)
- DOK7 (docking protein 7): fetal akinesia deformation sequence 3 (OMIM:618389)
- DST (dystonin): congenital myopathy 29 (OMIM:621510, 5/10)
- DYNC1H1 (dynein cytoplasmic 1 heavy chain 1): Charcot-Marie-Tooth disease axonal type 2O (OMIM:614228, 1/12)
- EOGT (EGF domain specific O-linked N-acetylglucosamine transferase): Adams-Oliver syndrome (ORPHA:974, frequent)
- ERCC1 (ERCC excision repair 1, endonuclease non-catalytic subunit): COFS syndrome (ORPHA:1466, occasional)
- ERCC2 (ERCC excision repair 2, TFIIH core complex helicase subunit): COFS syndrome (ORPHA:1466, occasional)
- ERCC5 (ERCC excision repair 5, endonuclease): COFS syndrome (ORPHA:1466, occasional)
- ERCC6 (ERCC excision repair 6, chromatin remodeling factor): COFS syndrome (ORPHA:1466, occasional)
- ESS2 (ess-2 spliceosome associated protein): velocardiofacial syndrome (OMIM:192430, 4/38)
- EXT1 (exostosin glycosyltransferase 1): Trichorhinophalangeal syndrome type 2 (ORPHA:502, occasional)
- FBN1 (fibrillin 1): Marfan syndrome (OMIM:154700, 13/53)
- FGD1 (FYVE, RhoGEF and PH domain containing 1): Aarskog-Scott syndrome (ORPHA:915, occasional)
- FKBP10 (FKBP prolyl isomerase 10): Kuskokwim syndrome (ORPHA:1149, frequent)
- FLI1 (Fli-1 proto-oncogene, ETS transcription factor): Jacobsen syndrome (ORPHA:2308, occasional)
- FLNB (filamin B): atelosteogenesis type I (OMIM:108720, 1/1)
- FLVCR1 (FLVCR choline and heme transporter 1): neurodevelopmental disorder with microcephaly, absent speech, and hypotonia (OMIM:621060, 1/1)
- FLVCR2 (FLVCR choline and putative heme transporter 2): proliferative vasculopathy and hydranencephaly-hydrocephaly syndrome (OMIM:225790, 5/7)
- GJA5 (gap junction protein alpha 5): chromosome 1q21.1 deletion syndrome (OMIM:612474, 1/21)
- GJA8 (gap junction protein alpha 8): chromosome 1q21.1 deletion syndrome (OMIM:612474, 1/21)
- GLI3 (GLI family zinc finger 3): Pallister-Hall syndrome (ORPHA:672, very rare)
- GORAB (golgin, RAB6 interacting): Geroderma osteodysplastica (ORPHA:2078, occasional)
- HAAO (3-hydroxyanthranilate 3,4-dioxygenase): vertebral, cardiac, renal, and limb defects syndrome 1 (OMIM:617660, 1/2)
- HDAC8 (histone deacetylase 8): Cornelia de Lange syndrome (ORPHA:199, occasional)
- JPH1 (junctophilin 1): congenital myopathy 25 (OMIM:620964, 2/3)
- KCNK3 (potassium two pore domain channel subfamily K member 3): developmental delay with sleep apnea (OMIM:621402, 2/6)
- KDM6B (lysine demethylase 6B): neurodevelopmental disorder with coarse facies and mild distal skeletal abnormalities (OMIM:618505, 1/1)
- KYNU (kynureninase): vertebral, cardiac, renal, and limb defects syndrome 2 (OMIM:617661, 1/2)
- LBR (lamin B receptor): Greenberg dysplasia (OMIM:215140, 1/2)
- LIFR (LIF receptor subunit alpha): Stüve-Wiedemann syndrome 1 (OMIM:601559)
- LMBR1 (limb development membrane protein 1): Laurin-Sandrow syndrome (ORPHA:2378, frequent)
- LMNA (lamin A/C): Congenital muscular dystrophy due to LMNA mutation (ORPHA:157973, occasional); congenital muscular dystrophy due to LMNA mutation (OMIM:613205, 3/15)
- LONP1 (lon peptidase 1, mitochondrial): Pyruvate dehydrogenase E1-alpha deficiency (ORPHA:79243, occasional)
- MAU2 (MAU2 sister chromatid cohesion factor): Cornelia de Lange syndrome (ORPHA:199, occasional)
- MKS1 (MKS transition zone complex subunit 1): Meckel syndrome (ORPHA:564, frequent); Meckel syndrome, type 1 (OMIM:249000)
- MYBPC1 (myosin binding protein C1): Distal arthrogryposis type 1 (ORPHA:1146, frequent)
- MYH3 (myosin heavy chain 3): Distal arthrogryposis type 1 (ORPHA:1146, frequent)
- NALCN (sodium leak channel, non-selective): Distal arthrogryposis type 1 (ORPHA:1146, frequent)
- NEB (nebulin): nemaline myopathy 2 (OMIM:256030)
- NIPBL (NIPBL cohesin loading factor): Cornelia de Lange syndrome (ORPHA:199, occasional)
- NOTCH1 (notch receptor 1): Adams-Oliver syndrome (ORPHA:974, frequent)
- PDHA1 (pyruvate dehydrogenase E1 subunit alpha 1): Pyruvate dehydrogenase E1-alpha deficiency (ORPHA:79243, occasional)
- PIEZO2 (piezo type mechanosensitive ion channel component 2): Gordon syndrome (ORPHA:376, very frequent); Marden-Walker syndrome (ORPHA:2461, occasional)
- POR (cytochrome p450 oxidoreductase): Congenital adrenal hyperplasia due to cytochrome P450 oxidoreductase deficiency (ORPHA:95699, occasional)
- PTEN (phosphatase and tensin homolog): Segmental outgrowth-lipomatosis-arteriovenous malformation-epidermal nevus syndrome (ORPHA:137608, occasional)
- PUF60 (poly(U) binding splicing factor 60): 8q24.3 microdeletion syndrome (ORPHA:508488, occasional)
- PYCR1 (pyrroline-5-carboxylate reductase 1): Geroderma osteodysplastica (ORPHA:2078, occasional)
- RAD21 (RAD21 cohesin complex component): Cornelia de Lange syndrome (ORPHA:199, occasional); Trichorhinophalangeal syndrome type 2 (ORPHA:502, occasional)
- RBPJ (recombination signal binding protein for immunoglobulin kappa J region): Adams-Oliver syndrome (ORPHA:974, frequent)
- RIPK4 (receptor interacting serine/threonine kinase 4): Bartsocas-Papas syndrome (ORPHA:1234, very frequent)
- RNU5B-1 (RNA, U5B small nuclear 1): neurodevelopmental disorder with seizures and joint laxity (OMIM:621302, 1/1)
- RPGRIP1 (RPGR interacting protein 1): Meckel syndrome (ORPHA:564, frequent)
- RPGRIP1L (RPGRIP1 like): Meckel syndrome (ORPHA:564, frequent)
- RYR1 (ryanodine receptor 1): central core myopathy (OMIM:117000, 1/4)
- SALL1 (spalt like transcription factor 1): Townes-Brocks syndrome 1 (OMIM:107480, 1/8)
- SALL4 (spalt like transcription factor 4): Acro-renal-ocular syndrome (ORPHA:959, occasional)
- SC5D (sterol-C5-desaturase): Lathosterolosis (ORPHA:46059, frequent)
- SCN4A (sodium voltage-gated channel alpha subunit 4): congenital myopathy 22A, classic (OMIM:620351, 1/5); congenital myopathy 22B (OMIM:620369, 6/10)
- SEMA3E (semaphorin 3E): CHARGE syndrome (ORPHA:138, occasional)
- SMC1A (structural maintenance of chromosomes 1A): Cornelia de Lange syndrome (ORPHA:199, occasional); developmental and epileptic encephalopathy, 85, with or without midline brain defects (OMIM:301044, 1/10)
- SMC3 (structural maintenance of chromosomes 3): Cornelia de Lange syndrome (ORPHA:199, occasional)
- SNAPIN (SNAP associated protein): neurodevelopmental disorder with structural brain abnormalities and craniofacial abnormalities (OMIM:621393, 1/3)
- TBX1 (T-box transcription factor 1): velocardiofacial syndrome (OMIM:192430, 4/38)
- TCTN1 (tectonic family member 1): Meckel syndrome (ORPHA:564, frequent)
- TCTN2 (tectonic family member 2): Meckel syndrome (ORPHA:564, frequent)
- TCTN3 (tectonic family member 3): Meckel syndrome (ORPHA:564, frequent)
- TMEM107 (transmembrane protein 107): Meckel syndrome (ORPHA:564, frequent)
- TMEM216 (transmembrane protein 216): Meckel syndrome (ORPHA:564, frequent)
- TMEM231 (transmembrane protein 231): Meckel syndrome (ORPHA:564, frequent)
- TMEM237 (transmembrane protein 237): Meckel syndrome (ORPHA:564, frequent)
- TMEM67 (transmembrane protein 67): Meckel syndrome (ORPHA:564, frequent)
- TNNI2 (troponin I2, fast skeletal type): Distal arthrogryposis type 1 (ORPHA:1146, frequent)
- TNNT3 (troponin T3, fast skeletal type): Distal arthrogryposis type 1 (ORPHA:1146, frequent)
- TPM2 (tropomyosin 2): Distal arthrogryposis type 1 (ORPHA:1146, frequent)
- TRPS1 (transcriptional repressor GATA binding 1): Trichorhinophalangeal syndrome type 2 (ORPHA:502, occasional)
- TXNDC15 (thioredoxin domain containing 15): meckel syndrome 14 (OMIM:619879, 2/4); Meckel syndrome (ORPHA:564, frequent)
- VAPB (VAMP associated protein B and C): Autosomal dominant adult-onset proximal spinal muscular atrophy (ORPHA:209335, occasional)
- WNT7A (Wnt family member 7A): Phocomelia, Schinzel type (ORPHA:2879, occasional)
- WSB2 (WD repeat and SOCS box containing 2): Luo-Agrawal neurodevelopmental syndrome (OMIM:621552, 1/5)

Genes in whose patients this phenotype was looked for and not seen (1):
- PPFIA3 : PPFIA3-related neurodevelopmental disorder (OMIM:621122, 0/1)
